Abnormal femoral torsion
Homo sapiens, Human Phenotype Ontology gene annotations

Femoral torsion, also known as femoral rotation or femoral version, refers to the twist between the proximal and distal parts of the femur on the transverse plane. Femoral anteversion averages between 30-40 degrees at birth, and between 8-14 degrees in adults. This term applies if the amount of femoral torsion deviates from this range.

Identifier: HP:0031069
Parent terms: is a Abnormal femur morphology
Child terms with annotated genes: Femoral retroversion (4); Increased femoral anteversion (5)

Genes with this phenotype in their diseases (1):
- FIBP (FGF1 intracellular binding protein): Tall stature-intellectual disability-renal anomalies syndrome (ORPHA:500095, occasional)

Further genes annotated to more specific terms (9):
SLC26A2, MADD, GABBR1, ACTB, CRTAP, P3H1, KIFBP, PI4KA, UBAP2L
